Organism: Caenorhabditis elegans
Source: WormEnrichr library Coexpression Predicted GO Biological Process 2018
Set type: genes predicted for the term from their co-expression with genes already linked to it

Genes (89):
sun-1, gon-4, him-17, orc-1, coh-3, apc-1, cep-1, isw-1, ego-1, dna-2, nmy-2, smgl-2, hrde-1, spd-2, pash-1, pole-1, zyg-9, rga-3, sin-3, rad-50, msh-2, srgp-1, spd-5, met-2, tftc-3,
drh-3, mes-4, athp-2, K12D12.5, hsr-9, htp-3, drp-1, icp-1, fcd-2, spt-16, ima-1, mel-28, npp-15, ints-2, npp-14, nasp-2, drsh-1, glp-1, hcp-1, rrf-3, plk-1, aspm-1, rtel-1, npp-3, mcm-10,
mut-7, F56D2.2, rcor-1, tim-1, hira-1, sep-1, npp-21, wrn-1, pgap-1, pold-1, hcp-4, nos-1, smc-4, ani-1, him-1, msh-6, ubr-5, klp-19, wee-1.3, nop-1, coh-4, cpb-3, npp-6, ntl-2.2, lex-1,
ifet-1, cku-70, scc-1, mus-101, T16G12.6, hcp-2, eri-1, gon-14, mre-11, npp-10, polq-1, rod-1, tbcd-1, gld-3

Gene list: cellular response to DNA damage stimulus (GO:0006974)
